Organism: Homo sapiens
Source: Enrichr library Rummagene kinases
Set type: gene sets mined from supplementary tables of open-access papers
Resource: https://rummagene.com/

Genes (22):
- BLM (BLM RecQ like helicase)
- BRIP1 (BRCA1 interacting DNA helicase 1)
- CDKN1B (cyclin dependent kinase inhibitor 1B)
- CYLD (CYLD lysine 63 deubiquitinase)
- ERCC2 (ERCC excision repair 2, TFIIH core complex helicase subunit)
- EXT1 (exostosin glycosyltransferase 1)
- FANCC (FA complementation group C)
- FANCG (FA complementation group G)
- FH (fumarate hydratase)
- GPC3 (glypican 3)
- MAPK3 (mitogen-activated protein kinase 3)
- MEN1 (menin 1)
- MSH2 (mutS homolog 2)
- NBN (nibrin)
- NOTCH1 (notch receptor 1)
- PHOX2B (paired like homeobox 2B)
- PIK3CD (phosphatidylinositol-4,5-bisphosphate 3-kinase catalytic subunit delta)
- POLD1 (DNA polymerase delta 1, catalytic subunit)
- PRKCD (protein kinase C delta)
- PTPN11 (protein tyrosine phosphatase non-receptor type 11)
- RAD51C (RAD51 paralog C)
- TSC2 (TSC complex subunit 2)

Gene list: PMC6507321-ol-17-06-5425.nxml--ATM ATM
Study: PMC6507321
